# immunodeficiency 72

Organism: Caenorhabditis elegans
Source: Alliance of Genome Resources disease annotations
Evidence codes: IEA electronic annotation

A combined immunodeficiency characterized by onset in the first year of life of recurrent infections or systemic inflammation, increased susceptibility to bacterial and viral infections, development of atopy or allergies, hepatosplenomegaly, lymphoproliferation and variable immune cell abnormalities that has material basis in homozygous or compound heterozygous mutation in the NCKAP1L gene on chromosome 12q13.1-q13.2.

Associated genes (1):
- gex-3 (Membrane-associated protein gex-3): implicated via orthology, IEA based on NCKAP1L (Hsa)

Identifier: DOID:0112015
Synonyms: IMD72; immunodeficiency 72 with autoinflammation; immunodeficiency 72 with autoinflammation and lymphoproliferation; NCKAP1L-RELATED CONDITION
Parent terms: is a autosomal recessive disease; is a combined immunodeficiency
